# autophagy of nucleus (GO:0044804)

Organism: Homo sapiens
Source: miEAA, GO Annotations indirect mature

microRNAs (160):
hsa-miR-98-5p hsa-miR-637 hsa-miR-195-5p hsa-let-7c-5p hsa-miR-6838-5p hsa-miR-15b-5p hsa-miR-4761-3p hsa-miR-10a-5p hsa-miR-4446-5p hsa-miR-299-5p hsa-miR-939-3p hsa-miR-103a-3p hsa-miR-200b-5p hsa-miR-1470 hsa-miR-2355-3p hsa-miR-4684-3p hsa-miR-377-5p hsa-miR-6831-5p hsa-miR-1184 hsa-miR-6720-5p hsa-miR-139-3p hsa-miR-4524a-5p hsa-miR-3187-5p hsa-miR-6086 hsa-miR-600
hsa-miR-200b-3p hsa-miR-1285-3p hsa-miR-661 hsa-miR-15a-5p hsa-let-7d-5p hsa-miR-615-3p hsa-miR-6861-3p hsa-miR-30e-5p hsa-miR-1252-3p hsa-miR-575 hsa-miR-4643 hsa-miR-4676-5p hsa-miR-4685-5p hsa-miR-6507-3p hsa-miR-1227-3p hsa-miR-376a-3p hsa-miR-7843-3p hsa-miR-550b-2-5p hsa-miR-106a-3p hsa-miR-376b-3p hsa-miR-6780a-3p hsa-miR-505-5p hsa-miR-17-3p hsa-miR-4283 hsa-miR-181a-5p
hsa-miR-423-5p hsa-miR-497-5p hsa-miR-103b hsa-miR-16-5p hsa-miR-1910-3p hsa-miR-6852-3p hsa-miR-424-5p hsa-miR-4458 hsa-miR-19a-3p hsa-let-7e-5p hsa-miR-196a-3p hsa-miR-6512-3p hsa-miR-548g-5p hsa-miR-6849-3p hsa-miR-646 hsa-miR-582-5p hsa-miR-5194 hsa-miR-8071 hsa-miR-1914-3p hsa-miR-4667-3p hsa-miR-3158-5p hsa-miR-6738-5p hsa-miR-6799-5p hsa-miR-6852-5p hsa-miR-802
hsa-miR-1827 hsa-miR-433-3p hsa-miR-548f-5p hsa-miR-6837-5p hsa-miR-659-5p hsa-miR-6753-5p hsa-miR-19b-3p hsa-let-7g-5p hsa-miR-6846-5p hsa-miR-23b-3p hsa-let-7i-5p hsa-miR-4488 hsa-miR-885-5p hsa-let-7f-5p hsa-miR-3661 hsa-miR-3942-5p hsa-miR-101-3p hsa-miR-548aj-5p hsa-miR-6734-5p hsa-miR-631 hsa-miR-3184-5p hsa-miR-30b-5p hsa-miR-548x-5p hsa-miR-548ao-3p hsa-miR-466
hsa-miR-323a-3p hsa-miR-6807-5p hsa-miR-9-5p hsa-miR-4697-5p hsa-miR-5697 hsa-miR-4728-5p hsa-miR-6511a-5p hsa-miR-6825-5p hsa-miR-4500 hsa-miR-107 hsa-miR-4789-3p hsa-miR-503-5p hsa-miR-6848-5p hsa-miR-455-3p hsa-miR-5189-5p hsa-miR-224-3p hsa-miR-6883-5p hsa-miR-4755-5p hsa-let-7a-5p hsa-miR-548aw hsa-miR-1237-5p hsa-miR-7-5p hsa-miR-6785-5p hsa-miR-4451 hsa-miR-1226-3p
hsa-miR-494-3p hsa-miR-612 hsa-miR-34a-5p hsa-miR-595 hsa-miR-4679 hsa-miR-4800-5p hsa-miR-7851-3p hsa-miR-520d-5p hsa-miR-4703-5p hsa-miR-524-5p hsa-miR-4677-3p hsa-miR-4524b-5p hsa-let-7b-5p hsa-miR-1247-3p hsa-miR-1205 hsa-miR-744-5p hsa-miR-3175 hsa-miR-3927-3p hsa-miR-633 hsa-miR-4535 hsa-miR-3908 hsa-miR-648 hsa-miR-642a-5p hsa-miR-6860 hsa-miR-30d-5p
hsa-miR-149-3p hsa-miR-155-5p hsa-miR-6504-3p hsa-miR-766-3p hsa-miR-3909 hsa-miR-492 hsa-miR-5006-3p hsa-miR-4786-3p hsa-miR-3611 hsa-miR-1468-3p
